# sodium-independent organic anion transport (GO:0043252)

Organism: Homo sapiens
Source: miEAA, GO Annotations indirect mature

microRNAs (165):
hsa-let-7e-5p hsa-miR-1-3p hsa-miR-103a-3p hsa-miR-106a-5p hsa-miR-106b-5p hsa-miR-107 hsa-miR-1185-5p hsa-miR-1224-3p hsa-miR-1224-5p hsa-miR-124-3p hsa-miR-124-5p hsa-miR-1264 hsa-miR-1276 hsa-miR-1277-5p hsa-miR-137-3p hsa-miR-142-5p hsa-miR-145-5p hsa-miR-1470 hsa-miR-147b-3p hsa-miR-148b-3p hsa-miR-149-5p hsa-miR-15a-5p hsa-miR-15b-5p hsa-miR-16-5p hsa-miR-17-5p
hsa-miR-181a-5p hsa-miR-181b-2-3p hsa-miR-181b-3p hsa-miR-188-3p hsa-miR-190a-3p hsa-miR-192-3p hsa-miR-192-5p hsa-miR-195-5p hsa-miR-1972 hsa-miR-20a-5p hsa-miR-20b-5p hsa-miR-210-3p hsa-miR-2115-5p hsa-miR-215-5p hsa-miR-218-1-3p hsa-miR-26b-5p hsa-miR-3150b-3p hsa-miR-3183 hsa-miR-3190-5p hsa-miR-320e hsa-miR-329-3p hsa-miR-330-3p hsa-miR-335-3p hsa-miR-335-5p hsa-miR-340-5p
hsa-miR-3605-5p hsa-miR-362-3p hsa-miR-3679-5p hsa-miR-3692-3p hsa-miR-370-5p hsa-miR-371a-5p hsa-miR-371b-5p hsa-miR-372-5p hsa-miR-373-5p hsa-miR-374b-3p hsa-miR-3907 hsa-miR-3915 hsa-miR-3919 hsa-miR-3925-3p hsa-miR-3926 hsa-miR-3936 hsa-miR-3938 hsa-miR-3941 hsa-miR-3974 hsa-miR-424-5p hsa-miR-4264 hsa-miR-4277 hsa-miR-4287 hsa-miR-4420 hsa-miR-4433b-3p
hsa-miR-4455 hsa-miR-4457 hsa-miR-4469 hsa-miR-4511 hsa-miR-4524a-5p hsa-miR-4524b-5p hsa-miR-4635 hsa-miR-4639-3p hsa-miR-4645-5p hsa-miR-4650-5p hsa-miR-4667-3p hsa-miR-4673 hsa-miR-4684-5p hsa-miR-4685-3p hsa-miR-4689 hsa-miR-4723-3p hsa-miR-4731-3p hsa-miR-4756-3p hsa-miR-4768-5p hsa-miR-4784 hsa-miR-4789-3p hsa-miR-4789-5p hsa-miR-4801 hsa-miR-497-5p hsa-miR-5011-5p
hsa-miR-511-5p hsa-miR-516a-3p hsa-miR-516b-3p hsa-miR-518f-3p hsa-miR-5195-3p hsa-miR-519a-3p hsa-miR-519b-3p hsa-miR-519c-3p hsa-miR-519d-3p hsa-miR-526b-3p hsa-miR-532-3p hsa-miR-548ae-3p hsa-miR-548ah-3p hsa-miR-548aj-3p hsa-miR-548am-3p hsa-miR-548aq-3p hsa-miR-548az-5p hsa-miR-548b-3p hsa-miR-548j-3p hsa-miR-548s hsa-miR-548t-5p hsa-miR-548x-3p hsa-miR-5582-3p hsa-miR-5584-3p hsa-miR-5590-3p
hsa-miR-574-5p hsa-miR-578 hsa-miR-603 hsa-miR-6128 hsa-miR-615-3p hsa-miR-616-5p hsa-miR-622 hsa-miR-640 hsa-miR-670-5p hsa-miR-6752-3p hsa-miR-6758-5p hsa-miR-676-5p hsa-miR-6765-3p hsa-miR-6769b-3p hsa-miR-6778-3p hsa-miR-6791-3p hsa-miR-6809-3p hsa-miR-6817-3p hsa-miR-6829-3p hsa-miR-6833-3p hsa-miR-6836-3p hsa-miR-6838-5p hsa-miR-6849-3p hsa-miR-6856-5p hsa-miR-6858-5p
hsa-miR-6867-3p hsa-miR-6873-3p hsa-miR-6882-3p hsa-miR-6887-3p hsa-miR-6892-3p hsa-miR-7-5p hsa-miR-7110-3p hsa-miR-7113-3p hsa-miR-7162-5p hsa-miR-767-5p hsa-miR-8485 hsa-miR-874-5p hsa-miR-92b-3p hsa-miR-93-5p hsa-miR-933
